GO term: dynein light intermediate chain binding
Species: Candida albicans SC5314
Database: Gene Ontology annotations
Description: Binding to a light intermediate chain of the dynein complex.
Identifier: GO:0051959
Parent terms: is a protein binding
Aspect: molecular function
Evidence codes: IEA electronic annotation

Genes annotated directly (1):
- DYN1 (dynein heavy chain): enables, IEA
